# PKHD1L1 human tf ARCHS4 coexpression

Organism: Homo sapiens
Source: Enrichr library ARCHS4 TFs Coexp
Set type: genes whose expression correlates most with the named gene across public RNA-seq samples
Resource: http://amp.pharm.mssm.edu/archs4

Genes (299):
ABCC3, ABCC4, ABHD16A, ABLIM3, AC005300.5, AC005477.1, AC006042.8, AC069063.2, AC104304.4, AC112198.1, ACRBP, ADAM32, AFAP1L2, AFF1, AKAP13, AKAP19, ALOX12, ANKRD55, ANO6, AP003068.18, AQP10, ARAP2, ARHGAP18, ARHGAP6, ARHGEF12,
ARMC3, ARRB1, ATOH8, ATP13A4, ATP8A1, AVPR1A, BEND2, BMP6, BMP8A, C10orf120, C16orf96, CABP5, CAVIN2, CCDC92B, CD226, CDC14B, CDC27P3, CEP44, CETP, CFAP161, CFLAR, CHMP4BP1, CLEC1B, CMTM5, CNST,
COL4A3, COX6B1P3, CPNE5, CPQ, CRYBG3, CTD-2182N23.1, CTD-3092A11.1, CTDSPL, CXCR2P1, CYBRD1, DAB2, DAPK2, DAPP1, DDX11L1, DDX11L10, DDX11L2, DDX11L9, DDX18P1, DENND2C, DGKD, DIO1, DOCK11, DUOX1, E2F6P4, EGF,
EIF3EP2, ELF1, ELL2P1, ELOVL7, ENKUR, ENTREP1, ERBIN, ERICH1, ERVW-1, ESAM, F13A1, FAT4, FAXDC2, FBH1, FBXO7, FCGBP, FER, FKBP5, FO538757.2, FOXE1, FRMD3, GASK1A, GCOM1, GFI1B, GGTA1P,
GLDN, GLYATL1P1, GNG11, GP1BA, GP6, GP9, GPRASP3P1, GRAP2, GSTA6P, GUCY1B1, H2AC6, H2BC15, HERC1, HERC2, HFE, HOOK3, HTT, IFIT6P, INKA1, INPP5J, IPCEF1, IRS1, ISM1, ITGA2B, ITGA9,
ITGB3, ITPR2, IYD, KCNJ16, KCTD20, KCTD9P1, KEL, KIF28P, KIF2A, KMT2C, KRT18P18, LEPROT, LGALS12, LIFR, LIMS1, LIMS3, LIPG, LOC100421166, LONRF3, LRBA, LRP2, LY6G6E, LY6G6F, MACF1, MAP3K7CL,
MARCHF2, MATN2, MAX, MBNL1, MFAP3L, MICE, MINDY1, MIR1199, MMD, MORC1, MPIG6B, MROH9, MYZAP, NAT8B, NBPF14, NCBP2L, NCOA4, NLRC5, NPM1P51, NPNT, NR3C2, NRDC, OR2B6, OR7A5, OST4,
PARD3, PAX8, PCGF5, PDE5A, PDE8B, PF4, PF4V1, PLA2G12A, PLA2R1, PLEKHH1, PLPP3, PPBP, PPBPP2, PPIAL4E, PRDX2P4, PRKAR2B, PRUNE1, PSTPIP2, PTCRA, PTGS1, PTP4A2P2, PTPN12, PTPN18, PTPRJ, PTPRM,
PURB, RAB27B, RABGAP1L, RAP1GAP, RAPGEF3, RGS10, RGS18, RGS6, RHOBTB1, RIPOR3, RP11-102M11.1, RP11-1180F24.1, RP11-142C4.5, RP11-15B24.5, RP11-20L24.1, RP11-299L17.1, RP11-321A17.3, RP11-351I21.6, RP11-402G3.3, RP11-50E11.2, RP11-510I21.1, RP11-578F21.9, RP11-632K20.7, RP11-680E19.1, RP11-814E24.3,
RP11-90P5.1, RP3-370M22.8, RP3-509L4.3, RPL23AP34, RRM2P3, RSU1, RUFY1, SCGB1C1, SCGB1C2, SEC14L1, SEL1L2, SELP, SEMA3D, SH3BGRL2, SH3TC2, SLA, SLC26A4, SLC5A3, SLC9A9, SLFN14, SMIM5, SMOX, SMPD4P1, SNX1, SORD,
SPATA1, SPDYC, ST3GAL1, SYNE1, SYNE2, TADA2A, TAL1, TBC1D15, TCP11L2, TFCP2L1, TG, THOC2, TLN1, TLR5, TMEM131L, TMEM140, TMEM245, TMEM40, TMT1A, TNFSF4, TPO, TRAK2, TRAPPC3L, TRBV7-5, TREML1,
TREML3P, TRMT9B, TSHR, TUBA8, TUBB1, TUT7, USP17L7, USP54, UTRN, VCL, VN1R12P, VPS13C, VPS13D, VSIG2, WDR72, WHAMMP2, WHAMMP3, XK, XXBAC-BPG32J3.20, ZBTB16, ZNF175, ZNF185, ZNF603P, ZNF804B
